Organism: Homo sapiens
Source: ChEA3 tissue library, breast
Content: genes co-expressed with the factor in samples of this tissue

Co-expressed genes (300):
RP11-382D8.3, LSM3P4, LAMTOR3P2, AMER2, AGGF1P8, ZNF548, ARL4AP1, RP11-655B23.1, RP11-1324A7.2, RP11-444B24.2, MTND2P3, RP11-79J24.1, RP11-667K14.8, RNASE11, ZMYM6, OR2A14, RP11-281O15.5, RP11-756D7.1, TRAV8-3, GPR75, FAM163A, PMS2P11, FLVCR1, OR4C9P, RP11-552E4.3,
FAUP2, RBMXL1, RP11-368M16.8, NXT1P1, RPL5P19, AGGF1P7, SUCLG2P2, RP11-262M14.2, C12orf56, RP11-74M13.5, ATP1B3P1, TRIM33, RP11-271K11.1, RPS27AP14, USP11, RBMXP1, CTD-3214H19.12, RP11-129H15.4, AGGF1P5, HSP90AA5P, PSMD11, OR2A25, SEC14L3, SETD1A, PLEKHA3P1,
ACTBP12, RP1-15D7.1, AGGF1P4, PPP6R2P1, PSMA6P1, OR4A49P, EBLN2, RP11-381O7.3, ZNF663P, PRMT1P1, IGHV3-35, AC105443.2, BTBD6P1, RP11-113C12.4, TOX4P1, KRT8P17, AC131097.4, SUPT20HL2, ZNF17, CTD-3222D19.2, ZNF44, KDM2B, FBXW4P1, DEFB108B, ARHGDIG,
FAUP1, NXT1, FNTB, RP11-162O14.1, RP11-162O14.2, RFC5, CARMIL3, CTD-2014N11.1, NBPF12, PRKD2, RRN3P1, RP11-182N22.7, RP11-126O22.6, TEX13A, RPL7P56, AC002400.1, RBM48, EP300, GGNBP1, S1PR4, FAM117B, PECR, NR2C1, ZNF382, USP16,
JMY, HLA-T, RP11-718B12.1, XRRA1, GYPE, RP11-798G7.4, AC096582.9, TBC1D29P, CTD-2265D6.2, ZNF529, CALN1, RINL, NBPF17P, ARL8A, SACK1C, RP11-213G2.5, ZNF101, RIMS1, PSAT1P2, BMS1P17, PINLYP, GPR37L1, OR2A12, PCDHA13, RPL7P50,
RP11-543B16.2, DUS3L, RP11-33O4.2, SMIM21, TOGARAM1, CDK5RAP1, FAM27D1, NPM1P43, TSSK2, RP11-126O22.8, HSFY1, DDX39A, RP11-621K7.1, SYTL4, RP11-548H18.2, TPT1P3, RP11-468E2.4, RPL32P9, HIGD2B, RP11-383G6.4, GABRG3, USP9YP21, CFAP299, RP11-325E5.4, RPL13AP23,
GRIN3B, TRIM60, IRF9, PM20D1, RP11-368M16.9, BRD8, AC009414.1, RP11-23E10.4, RP11-995C19.2, CALM1P2, CTC-484M2.1, POLN, UBE2FP1, THOC5, SLC5A7, BTBD6, MAP7D2, RP11-314A20.1, ZNF233, HAVCR1, PPP4R3A, TRAV9-2, SYCP2L, CHD3, MTND1P10,
RP11-34P1.1, PRELID1P1, RPH3A, RP11-253E3.1, THOC1, RBMXP4, ACIN1, RHNO1, RPSAP13, TIAM1, RPGRIP1L, RP11-435I10.3, GDPD4, RP11-318K12.1, NOL9, CTD-2651B20.4, LGMNP1, HAUS6P1, AC129778.2, VSTM4, RPP38, SLC25A19, AC016734.2, LINC00674, CDC14A,
HSPD1P3, UBE2Q2P2, CYSLTR2, CIMIP4, AGGF1P6, CYP3A43, NSDHL, APBA2, VAX1, NR4A2, RGS22, CYLD, KLHL8, POMZP3, ZNF93, FAM131A, HSPA8P4, FUT3, GDI2P1, RP11-762H8.2, FDXACB1, ACADL, ZNF724, ARSF, CCR8,
PABPC1P11, CALM1P1, DLX4, ATF7IP, GFRAL, GUK1, FAM182B, INTS2, ODAD1, IGHVII-28-2, PHLPP1, VN1R20P, ATF4P1, ATF4P2, NANOGNB, COPS7B, ZNF99, ATAD2B, RP11-380N8.6, CCDC162P, SPATA18, ZKSCAN2, NUP214, ARID2, ZNF551,
MID1IP1, NHEJ1, RP11-627K11.1, LRRIQ1, SCAF8, PDE3B, TSPYL3, SETP3, LRIT3, CLEC4D, RALGAPA1, MSH3, CEP350, RP11-204C16.4, SLC9A4, KCNJ10, ZNF701, FRYL, XYLB, ZNF592, RPSAP49, SMG1P2, UGT1A7, ZNF404, PRDM2,
GPR63, GLRA2, TLE3, TUBB8P10, RP11-166B2.1, INTS6, TDRD9, RP4-734P14.4, CCR4, CEP41, PTGES3L, ABCB9, DDX50P1, RFXANK, RP11-254B13.4, ZNF732, PDPK2P, USP32P2, CFL1P1, FAM216B, RP11-574M7.1, RANBP2, FTH1P12, RP11-104C4.2, ZNF723

Transcription factor: NFATC3 (nuclear factor of activated T cells 3)
